Disease: Atrioventricular Septal Defect and Common Atrioventricular Junction
Species: Rattus norvegicus
Database: Rat Genome Database disease ontology annotations
Identifier: DOID:9004411
Parent terms: is a atrioventricular septal defect
Evidence codes: ISO sequence orthology

Genes annotated directly (1):
- Gja1 (gap junction protein, alpha 1): ISO from ClinVar PMID:11470490
